colon carcinoma
Xenopus tropicalis, Alliance of Genome Resources disease annotations

A colon cancer that has material basis in abnormally proliferating cells derives from epithelial cells.

Identifier: DOID:1520
Synonyms: carcinoma of colon; colonic carcinoma
Parent terms: is a colon cancer; is a carcinoma
Child terms with annotated genes: colon adenocarcinoma (55)
Evidence codes: IEA electronic annotation

Associated genes (31):
- axin2 (axin 2): marker via orthology, IEA based on AXIN2 (Hsa)
- braf (B-Raf proto-oncogene, serine/threonine kinase): implicated via orthology, IEA based on BRAF (Hsa)
- calr (calreticulin): implicated via orthology, IEA based on CALR (Hsa)
- crkl (v-crk avian sarcoma virus CT10 oncogene homolog-like): marker via orthology, IEA based on CRKL (Hsa)
- efnb2 (ephrin B2): implicated via orthology, IEA based on EFNB2 (Hsa)
- foxa1 (forkhead box A1): marker via orthology, IEA based on FOXA1 (Hsa)
- fut1 (fucosyltransferase 1 (H blood group)): implicated via orthology, IEA based on Fut1 (Rno)
- fut2 (fucosyltransferase 2 (H blood group)): implicated via orthology, IEA based on Fut2 (Rno)
- hpgd (15-hydroxyprostaglandin dehydrogenase): implicated via orthology, IEA based on HPGD (Hsa)
- igf2r (insulin like growth factor 2 receptor): marker via orthology, IEA based on IGF2R (Hsa)
- kmt2d (lysine methyltransferase 2D): marker via orthology, IEA based on KMT2D (Hsa)
- LOC100487812 (galactoside 2-alpha-L-fucosyltransferase 2): implicated via orthology, IEA based on Fut2 (Rno)
- LOC100489487 (perforin-1): implicated via orthology, IEA based on Prf1 (Rno)
- LOC100493140 (perforin-1): implicated via orthology, IEA based on Prf1 (Rno)
- LOC100493300 (perforin-1): implicated via orthology, IEA based on Prf1 (Rno)
- LOC100497569 (galactoside 2-alpha-L-fucosyltransferase 2): implicated via orthology, IEA based on Fut2 (Rno)
- LOC101732506 (perforin-1): implicated via orthology, IEA based on Prf1 (Rno)
- mhc2-daa (major histocompatibility complex, class II, DA alpha): implicated via orthology, IEA based on HLA-DQA1 (Hsa)
- prf1 (perforin 1): implicated via orthology, IEA based on Prf1 (Rno)
- prf1.2 (perforin 1 gene 2): implicated via orthology, IEA based on Prf1 (Rno)
- slco1b3 (solute carrier organic anion transporter family member 1B3): marker via orthology, IEA based on SLCO1B3 (Hsa)
- src (SRC proto-oncogene, non-receptor tyrosine kinase): marker via orthology, IEA based on SRC (Hsa)
- tgfb1 (transforming growth factor beta 1): marker via orthology, IEA based on TGFB1 (Hsa)
- tgfb2 (transforming growth factor beta 2): marker via orthology, IEA based on TGFB2 (Hsa)
- tlr3 (toll like receptor 3): marker via orthology, IEA based on TLR3 (Hsa)
- tnfrsf17 (TNF receptor superfamily member 17): implicated via orthology, IEA based on TNFRSF17 (Hsa)
- tnfrsf1a (TNF receptor superfamily member 1A): marker via orthology, IEA based on TNFRSF1A (Hsa)
- tyms (thymidylate synthetase): implicated via orthology, IEA based on TYMS (Hsa)
- uba52 (ubiquitin A-52 residue ribosomal protein fusion product 1): marker via orthology, IEA based on UBA52 (Hsa)
- vegfa (vascular endothelial growth factor A): implicated via orthology, IEA based on VEGFA (Hsa)
- vegfb (vascular endothelial growth factor B): implicated via orthology, IEA based on VEGFA (Hsa)

Further genes annotated to more specific terms (52):
- abhd5 (abhydrolase domain containing 5)
- anxa7 (annexin A7)
- apc (adenomatous polyposis coli)
- bax (BCL2-associated X protein)
- bcl2 (B-cell CLL/lymphoma 2)
- ca12 (carbonic anhydrase XII)
- chd4 (chromodomain helicase DNA binding protein 4)
- csf1r (colony stimulating factor 1 receptor)
- ctnnb1 (catenin beta 1)
- cyp24a1 (cytochrome P450 family 24 subfamily A member 1)
- daxx (death-associated protein 6)
- eef2 (eukaryotic translation elongation factor 2, gene 1)
- eef2.2 (eukaryotic translation elongation factor 2, gene 2)
- fech (ferrochelatase)
- fosl1 (FOS-like antigen 1)
- fosl2 (FOS-like antigen 2)
- gata1 (GATA binding protein 1)
- gstk1 (glutathione S-transferase kappa 1)
- gsto2 (glutathione S-transferase omega 2)
- gstt1 (glutathione S-transferase theta 1)
- hmgb1 (high mobility group box 1)
- jak2 (Janus kinase 2 (a protein tyrosine kinase))
- kdm6a (lysine demethylase 6A)
- LOC100490385 (glutathione S-transferase P 1)
- LOC101730710 (glutathione S-transferase P 1)
- lox (lysyl oxidase)
- map2k7 (mitogen-activated protein kinase kinase 7)
- mapk1 (mitogen-activated protein kinase 1)
- mgmt (O-6-methylguanine-DNA methyltransferase)
- mmp2 (matrix metallopeptidase 2)
- mmp9.2 (matrix metallopeptidase 9 gene 2)
- myd88 (myeloid differentiation primary response 88)
- nos2 (nitric oxide synthase 2)
- pcsk5 (proprotein convertase subtilisin/kexin type 5)
- pfas (phosphoribosylformylglycinamidine synthase)
- pik3ca (phosphatidylinositol-4,5-bisphosphate 3-kinase catalytic subunit alpha)
- pik3r3 (phosphoinositide-3-kinase regulatory subunit 3)
- rac1 (Rac family small GTPase 1)
- rnaset2 (ribonuclease T2)
- runx1 (RUNX family transcription factor 1)
- slc67a1 (solute carrier family 67 member 1)
- smc2 (structural maintenance of chromosomes 2)
- srsf4 (serine/arginine-rich splicing factor 4)
- srsf5 (serine/arginine-rich splicing factor 5)
- srsf6 (serine/arginine-rich splicing factor 6)
- stat1 (signal transducer and activator of transcription 1)
- stat3 (signal transducer and activator of transcription 3 gene 1)
- stat3.2 (signal transducer and activator of transcription 3, gene 2)
- stat5b (signal transducer and activator of transcription 5B)
- stat6 (signal transducer and activator of transcription 6)
- tet2 (tet methylcytosine dioxygenase 2)
- ubr5 (ubiquitin protein ligase E3 component n-recognin 5)
